microRNA set: Valine leucine and isoleucine biosynthesis
Species: Homo sapiens
Database: miEAA, miRPathDB KEGG mature

microRNAs (1):
- hsa-miR-32-5p
